VTCN1 (Homo sapiens): relations recorded in MSigDB transcription factor motif sets

VTCN1 has its expression controlled by FOXO4; HSF1; JUN; ZEB1.